Set: myelination
Species: Homo sapiens
Database: Harmonizome dataset GeneRIF Biological Term Annotations
Description: The process in which myelin sheaths are formed and maintained around neurons. Oligodendrocytes in the brain and spinal cord and Schwann cells in the peripheral nervous system wrap axons with compact layers of their plasma membrane. Adjacent myelin segments are separated by a non-myelinated stretch of axon called a node of Ranvier. (Gene Ontology, GO_0042552)
Set type: biological term
Association: gene-biological term associations from literature-supported statements describing functions of genes
Measurement: association by literature curation

Genes (43):
SLC16A2, OLIG2, PMP22, MBP, SOD1, ERMN, ARHGEF10, POU3F1, GH1, MMP2, PTPN6, SMARCA4, MED17, NRG1, EDN2, AKT1, TYROBP, NCAM1, ITGA6, MOG, GJB1, MTOR, TCF7L2, DAG1, OPRM1,
ITGB4, ADGRG6, VEGFA, ADAM10, QKI, KDR, IGF1, PLP1, HYCC1, LINGO1, NECTIN1, YY1, DICER1, EGR2, MTMR2, DDX54, BACE1, ATRX
